# ubiquitin conjugating enzyme complex

Organism: Saccharomyces cerevisiae S288C
Source: Gene Ontology annotations
Aspect: cellular component
Evidence codes: IBA biological aspect of ancestor; IPI physical interaction

Any complex that possesses ubiquitin conjugating enzyme activity.

Genes annotated directly (2):
- MMS2 (E2 ubiquitin-conjugating protein MMS2): part of, IPI with UBC13 PMID:10089880; IBA
- UBC13 (E2 ubiquitin-conjugating protein UBC13): part of, IPI with MMS2 PMID:10089880

Further genes annotated to more specific terms (4):
- BRE1 (E3 ubiquitin-protein ligase BRE1)
- UBC7 (E2 ubiquitin-conjugating protein UBC7)
- RAD6 (E2 ubiquitin-conjugating protein RAD6)
- CUE1 (Cue1p)

Identifier: GO:0031371
Parent terms: is a intracellular protein-containing complex; is a transferase complex
Child terms with annotated genes: HULC complex (2); CUE1-UBC7 ubiquitin-conjugating enzyme complex (2)
